Set: PMC3804941-supp Jem.20122709 JEM 20122709 TableS1.xlsx-Suppl Table 1B-180 Genes By ES-Table S1 B 180 Significantly Overexpressed Genes During AR When Combining Effect Sizes At FDR 20 AR
Species: Homo sapiens
Database: Enrichr library Rummagene transcription factors
Study: PMC3804941
Set type: gene sets mined from supplementary tables of open-access papers
Resource: https://rummagene.com/

Genes (187):
IRF5, POLA2, BASP1, STAB1, MMP9, IKBKE, TGFB3, TMSB10, SEPTIN6, GBP1, IL2RB, ELF4, FZD2, SPINT2, CXCL10, TBCC, TNFRSF1A, MYO1F, FCGBP, GBP2, CD14, PRKD2, MAN2B1, SH2D2A, MX1,
CXCL9, NNMT, BATF, PSMB9, MX2, CDC7, CD3E, CCL3L3, IL10RA, RAC2, FOXM1, NBL1, CCL2, CDKN1A, MARCKS, TNFAIP2, NKG7, INPP5D, MAP3K11, TNFRSF9, EZH2, TCF4, PLCG1, STK10, IL2RG,
IFITM3, BBC3, KRT17, TAP1, CCR2, NELL2, CD28, RAB27A, ZNF202, MYBL1, VAMP5, DDX11, POLR3D, MCM5, AIM2, HLA-DMA, POLE2, FUT8, CXCR4, PHF14, LOXL2, TCF7, BRMS1, LGALS9, CTSE,
PLA2G7, POU5F1B, GZMA, EPHA1, CD6, CSF3R, TK1, DDX23, PLCB2, DDX11L8, ARHGAP4, SCG2, ITGB2, ADAMTS3, CCL18, PISD, IRAG2, CCL3, IRF1, TLE3, PTPRCAP, RPL13, TNFRSF1B, DTYMK, IRF4,
CD44, ISG20, BIRC5, IFITM2, RPS2, LGALS9B, CD3D, NPM3, MDK, DDX12P, LEF1, ITGB7, PRKCQ, ARPC1B, CD8A, CKS2, TNFRSF14, ZAP70, EHD1, CD7, DDB2, BTG1, TWIST1, DMC1, ADAM19,
CASP5, LGALS9C, TNF, PLAUR, SLC7A5, HLA-DOA, POU5F1, LCK, PML, RUNX3, MICOS10-NBL1, IRF3, IL15RA, F13A1, WDHD1, GBP3, CDC20, ARHGDIB, ADAM8, ICAM1, HLA-DQB1, HPS1, SERPINH1, RCN1, CASP4,
CCL3L1, DLG3, CLK3, POLR2A, MAP4K1, RGS10, AIF1, UCP2, STAT1, FCER1G, PTPRC, WRN, GZMK, TMPO, ABCC1, CORO1A, PIM2, ATF5, NCF4, APBA3, CD53, HLA-DQB2, CD48, CD2, NUP210,
CX3CR1, PLEK, GZMM, EFEMP2, BST2, PSME1, UPP1, ASIC1, PHLDA2, KRT19, TFAP2C, THEMIS2
